Organism: Sus scrofa
Source: Gene Ontology annotations
Aspect: molecular function
Evidence codes: IBA biological aspect of ancestor; IEA electronic annotation

Genes annotated directly (7):
- NCF1 (neutrophil cytosolic factor 1): enables, IEA; IBA
- NCF2 (neutrophil cytosolic factor 2): enables, IEA; IBA
- NCF4 (neutrophil cytosolic factor 4): enables, IEA
- NOXA1: enables, IBA; IEA
- NOXO1: enables, IBA; IEA
- PDGFB (platelet derived growth factor subunit B): enables, IEA
- SH3PXD2A (SH3 and PX domains 2A): enables, IBA

GO term: superoxide-generating NADPH oxidase activator activity
Binds to and increases the activity of the enzyme superoxide-generating NADPH oxidase.
Identifier: GO:0016176
Parent terms: is a enzyme activator activity
